Gene list: ceramide biosynthetic process
Species: Homo sapiens
Database: Harmonizome dataset GO Biological Process Annotations 2023
Description: The chemical reactions and pathways resulting in the formation of ceramides, any N-acylated sphingoid. (Gene Ontology, GO_0046513)
Link: http://amigo.geneontology.org/amigo/term/GO_0046513
Set type: biological process
Association: gene-biological process associations from curated gene annotations
Measurement: association by literature curation

Genes (43):
ST8SIA2, ST8SIA4, SPTSSA, SMPD1, B4GALNT1, ALOXE3, ST3GAL5, AGK, ALOX12B, GDF1, PNPLA1, SAMD8, SMPD2, SGMS2, SPTLC3, DEGS1, GBA1, CERS3, SPTLC2, ASAH2, SPTLC1, ST8SIA6, SGMS1, B4GALT4, CERS6,
CERS5, CERS4, ST6GALNAC4, ASAH1, SPTSSB, FA2H, CERS2, ST6GALNAC6, SMPD4, ST6GALNAC5, B3GALT4, B4GALT6, ST8SIA3, TLCD3B, CYP4F22, ST6GALNAC3, CLN8, DEGS2
